# neuroligin family protein binding

Organism: Homo sapiens
Source: Gene Ontology annotations
Aspect: molecular function
Evidence codes: IBA biological aspect of ancestor; IPI physical interaction; ISS sequence or structural similarity; NAS non-traceable author statement; TAS traceable author statement

Binding to a member of the neuroligin protein family, neuronal cell surface proteins that mediate synapse formation.

Genes annotated directly (5):
- NRXN1 (neurexin 1): enables, NAS (occurs in synapse; occurs in extracellular region) PMID:14522992; ISS; ISS (part of cellular response to calcium ion); IBA
- NRXN2 (neurexin 2): enables, TAS PMID:18923512; ISS; IBA
- SNTG2 (syntrophin gamma 2): enables, IPI with NLGN4X PMID:17292328; IPI with NLGN4Y PMID:17292328; IPI with NLGN3 PMID:17292328
- NRXN3 (neurexin 3): enables, TAS PMID:18923512; IBA
- DLG4 (discs large MAGUK scaffold protein 4): enables, ISS

Identifier: GO:0097109
Parent terms: is a signaling receptor binding
